30 iModulon
Methylotuvimicrobium buryatense 5GB1, iModulonDB, dataset modulome

Category: Uncharacterized
Method: independent component analysis of an RNA expression compendium
Expression variance explained: 1.34%

Member genes:
- EQU24_RS00195: DUF4338 domain-containing protein [Replication, recombination and repair]
- EQU24_RS01125: hypothetical protein
- EQU24_RS01155: hypothetical protein
- EQU24_RS01170: Y-family DNA polymerase [Replication, recombination and repair]
- umuD (EQU24_RS01175): translesion error-prone DNA polymerase V autoproteolytic subunit [Transcription]
- EQU24_RS01260: hypothetical protein
- EQU24_RS01555: hypothetical protein
- EQU24_RS01765: DUF504 domain-containing protein [RNA processing and modification]
- EQU24_RS05305: bifunctional adenosylcobinamide kinase/adenosylcobinamide-phosphate guanylyltransferase [Coenzyme transport and metabolism]
- EQU24_RS05435: hypothetical protein [Cell cycle control, cell division, chromosome partitioning]
- EQU24_RS06145: hypothetical protein
- EQU24_RS06210: hypothetical protein [Replication, recombination and repair]
- EQU24_RS06295: HTH domain-containing protein [Transcription]
- urtC (EQU24_RS08460): urea ABC transporter permease subunit UrtC [Amino acid transport and metabolism]
- EQU24_RS10700: hypothetical protein
- EQU24_RS10730: hypothetical protein [Function unknown]
- EQU24_RS10945: membrane protein [Signal transduction mechanisms]
- EQU24_RS11985: hypothetical protein [Secondary metabolites biosynthesis, transport, and catabolism]
- EQU24_RS11990: IS1595 family transposase [Replication, recombination and repair]
- EQU24_RS12110: GIY-YIG nuclease family protein [Replication, recombination and repair]
- cas2 (EQU24_RS12125): CRISPR-associated endonuclease Cas2 [Replication, recombination and repair]
- EQU24_RS12130: hypothetical protein [Function unknown]
- EQU24_RS14755: hemerythrin domain-containing protein [Function unknown]
- EQU24_RS16540: hypothetical protein
- EQU24_RS16545: YqaJ viral recombinase family protein [Replication, recombination and repair]
- EQU24_RS16555: hypothetical protein
- EQU24_RS17215: FprA family A-type flavoprotein [Energy production and conversion]
- EQU24_RS17310: hypothetical protein
- mxaB (EQU24_RS18145): response regulator transcription factor [Transcription]
- EQU24_RS20235: hypothetical protein [Replication, recombination and repair]
- EQU24_RS20510: hypothetical protein
